# Hgh1

Organism: Mus musculus
Source: miEAA, miRTarBase mature

microRNAs (3):
- mmu-miR-488-3p
- mmu-miR-292a-5p
- mmu-miR-290a-5p
